TXNL4A
Homo sapiens, miEAA, NPInter mature

microRNAs (18):
- hsa-miR-1229-3p
- hsa-miR-129-2-3p
- hsa-miR-129-5p
- hsa-miR-193b-3p
- hsa-miR-199a-5p
- hsa-miR-199b-5p
- hsa-miR-212-5p
- hsa-miR-23a-3p
- hsa-miR-302a-3p
- hsa-miR-3129-5p
- hsa-miR-3184-3p
- hsa-miR-424-3p
- hsa-miR-4257
- hsa-miR-516a-3p
- hsa-miR-516b-3p
- hsa-miR-587
- hsa-miR-591
- hsa-miR-636
